Organism: Homo sapiens
Source: Enrichr library DSigDB
Set type: genes related to a drug: targets, kinase assay hits, perturbation signatures and literature links
Resource: http://tanlab.ucdenver.edu/DSigDB/DSigDBv1.0/

Genes (15):
- ARSA (arylsulfatase A)
- COMT (catechol-O-methyltransferase)
- CYP2C9 (cytochrome P450 family 2 subfamily C member 9)
- DAGLB (diacylglycerol lipase beta)
- DRD1 (dopamine receptor D1)
- EHMT2 (euchromatic histone lysine methyltransferase 2)
- GFER (growth factor, augmenter of liver regeneration)
- GLS (glutaminase)
- GSTO1 (glutathione S-transferase omega 1)
- KDM4E (lysine demethylase 4E)
- MRGPRX1 (MAS related GPR family member X1)
- PAFAH2 (platelet activating factor acetylhydrolase 2)
- PLA2G7 (phospholipase A2 group VII)
- POLK (DNA polymerase kappa)
- PRMT1 (protein arginine methyltransferase 1)

Gene list: 3,5-dinitrocatechol TTD 00000700
